# positive regulation of DNA ligation (GO:0051106)

Organism: Mus musculus
Source: miEAA, GO Annotations indirect mature

microRNAs (3):
- mmu-miR-129-5p
- mmu-miR-709
- mmu-miR-590-3p
